# regulation of synaptic plasticity by receptor localization to synapse

Organism: Gallus gallus
Source: Gene Ontology annotations
Aspect: biological process
Evidence codes: IBA biological aspect of ancestor

Any process that modulates synaptic plasticity, the ability of synapses to change as circumstances require, via receptor localization to the synapse, the junction between a nerve fiber of one neuron and another neuron or muscle fiber or glial cell. Processes may include receptor transport to, and/or maintenance at, the synapse.

Genes annotated directly (1):
- ANKS1B (ankyrin repeat and sterile alpha motif domain containing 1B): involved in, IBA

Identifier: GO:1900383
Synonyms: regulation of synaptic plasticity by receptor localisation to synapse
Parent terms: is a receptor localization to synapse
